cobalamin binding
Dictyostelium discoideum, Gene Ontology annotations

Binding to cobalamin (vitamin B12), a water-soluble vitamin characterized by possession of a corrin nucleus containing a cobalt atom.

Identifier: GO:0031419
Synonyms: vitamin B12 binding
Parent terms: is a vitamin binding; is a tetrapyrrole binding; is a heterocyclic compound binding
Aspect: molecular function
Evidence codes: IEA electronic annotation

Genes annotated directly (3):
- DDB_G0287563 (hypothetical protein): enables, IEA
- mtr (5-methyltetrahydrofolate:L-homocysteine S-methyltransferase): enables, IEA
- ndrJ (class II ribonucleoside reductase): enables, IEA
